Structure: Cpppppv
Species: Caenorhabditis elegans
Database: Alliance of Genome Resources curated wild-type expression
Description: Embryonic cell of pedigree Cpppppv.
Identifier: WBbt:0005890
Parent terms: is a body wall muscle cell from C lineage; is a embryonic cell; is a VMR

Genes expressed here (4):
- cwn-1 (Protein Wnt-1): (Nematoda Life Stage, RNA in situ) PMID:21653614
- egl-20 (Protein Wnt): (Nematoda Life Stage, RNA in situ) PMID:21653614
- hlh-1 (Myoblast determination protein 1 homolog): (Nematoda Life Stage, RNA in situ) PMID:7607073; (Nematoda Life Stage, immunohistochemistry) PMID:2175254
- pha-1 (F-box domain-containing protein;FTH domain-containing protein): (Nematoda Life Stage, in situ reporter) PMID:7607088
